Organism: Mus musculus
Source: Mouse Genome Informatics, Mammalian Phenotype annotations of single-gene genotypes

Genes whose perturbation gives this phenotype (1):
- Pax2 (paired box 2): Pax2<1Neu>/Pax2<1Neu> PMID:8943028

Phenotype: absent semicircular canal ampulla
absence of the spherical enlargement at the base of each semicircular canal where they connect with the utricle, containing the crista ampullaris which detects movement of the fluid within the canals
Identifier: MP:0009262
Synonyms: absent abnormal membranous ampullae of the semicircular ducts
Parent terms: is a abnormal semicircular canal ampulla morphology
